Organism: Homo sapiens
Source: miEAA, miRPathDB Reactome mature

microRNAs (1):
hsa-miR-17-3p

microRNA set: Disinhibition of SNARE formation
